Compound: ETHYL LOFLAZEPATE
Species: Homo sapiens
Database: Probes & Drugs

Targets (16):
- GABRA5 (gamma-aminobutyric acid type A receptor subunit alpha5): positive allosteric modulator
- GABRP (gamma-aminobutyric acid type A receptor subunit pi): positive allosteric modulator
- GABRA4 (gamma-aminobutyric acid type A receptor subunit alpha4): positive allosteric modulator
- GABRE (gamma-aminobutyric acid type A receptor subunit epsilon): positive allosteric modulator
- GABRA6 (gamma-aminobutyric acid type A receptor subunit alpha6): positive allosteric modulator
- GABRB1 (gamma-aminobutyric acid type A receptor subunit beta1): positive allosteric modulator
- GABRB2 (gamma-aminobutyric acid type A receptor subunit beta2): positive allosteric modulator
- GABRG1 (gamma-aminobutyric acid type A receptor subunit gamma1): positive allosteric modulator
- GABRG2 (gamma-aminobutyric acid type A receptor subunit gamma2): positive allosteric modulator
- GABRA1 (gamma-aminobutyric acid type A receptor subunit alpha1): positive allosteric modulator
- GABRD (gamma-aminobutyric acid type A receptor subunit delta): positive allosteric modulator
- GABRA3 (gamma-aminobutyric acid type A receptor subunit alpha3): positive allosteric modulator
- GABRQ (gamma-aminobutyric acid type A receptor subunit theta): positive allosteric modulator
- GABRA2 (gamma-aminobutyric acid type A receptor subunit alpha2): positive allosteric modulator
- GABRB3 (gamma-aminobutyric acid type A receptor subunit beta3): positive allosteric modulator
- GABRG3 (gamma-aminobutyric acid type A receptor subunit gamma3): positive allosteric modulator
